# CPA2

Organism: Homo sapiens
Source: Harmonizome dataset Pathway Commons Protein-Protein Interactions
Set type: interacting protein
Association: protein-protein associations from low-throughput or high-throughput protein-protein interaction data
Measurement: association by data aggregation

carboxypeptidase A2 (pancreatic). Three different forms of human pancreatic procarboxypeptidase A have been isolated. The encoded protein represents the A2 form, which is a monomeric protein with different biochemical properties from the A1 and A3 forms. The A2 form of pancreatic procarboxypeptidase acts on aromatic C-terminal residues and is a secreted protein. [provided by RefSeq, Dec 2008] (NCBI Entrez Gene Database, 1358)

Genes (1):
HNF4A

Link: http://www.ncbi.nlm.nih.gov/gene/1358
